Organism: Homo sapiens
Source: miEAA, GO Annotations indirect mature

microRNAs (110):
hsa-miR-1-3p, hsa-miR-1207-5p, hsa-miR-1224-5p, hsa-miR-1226-3p, hsa-miR-1227-3p, hsa-miR-1227-5p, hsa-miR-1228-5p, hsa-miR-124-5p, hsa-miR-1295b-3p, hsa-miR-143-5p, hsa-miR-148b-3p, hsa-miR-15a-3p, hsa-miR-15a-5p, hsa-miR-15b-5p, hsa-miR-16-5p, hsa-miR-1827, hsa-miR-18a-5p, hsa-miR-1909-3p, hsa-miR-1915-3p, hsa-miR-195-5p, hsa-miR-1972, hsa-miR-203b-3p, hsa-miR-206, hsa-miR-219a-1-3p, hsa-miR-3147,
hsa-miR-329-3p, hsa-miR-335-5p, hsa-miR-362-3p, hsa-miR-3671, hsa-miR-3689d, hsa-miR-377-5p, hsa-miR-381-5p, hsa-miR-3915, hsa-miR-3928-3p, hsa-miR-3929, hsa-miR-3941, hsa-miR-3944-5p, hsa-miR-4259, hsa-miR-4260, hsa-miR-4436b-3p, hsa-miR-4453, hsa-miR-4478, hsa-miR-4489, hsa-miR-4514, hsa-miR-4530, hsa-miR-4537, hsa-miR-4538, hsa-miR-455-3p, hsa-miR-4632-5p, hsa-miR-4649-3p,
hsa-miR-4649-5p, hsa-miR-4650-5p, hsa-miR-4660, hsa-miR-4685-5p, hsa-miR-4689, hsa-miR-4717-5p, hsa-miR-4719, hsa-miR-4722-5p, hsa-miR-4726-3p, hsa-miR-4733-5p, hsa-miR-4756-3p, hsa-miR-4763-3p, hsa-miR-4768-3p, hsa-miR-485-5p, hsa-miR-486-3p, hsa-miR-5006-5p, hsa-miR-500a-5p, hsa-miR-5186, hsa-miR-550b-2-5p, hsa-miR-5704, hsa-miR-571, hsa-miR-603, hsa-miR-606, hsa-miR-6085, hsa-miR-6086,
hsa-miR-613, hsa-miR-6134, hsa-miR-634, hsa-miR-6499-3p, hsa-miR-6507-5p, hsa-miR-6516-5p, hsa-miR-665, hsa-miR-6721-5p, hsa-miR-6722-3p, hsa-miR-6729-5p, hsa-miR-6735-5p, hsa-miR-6736-3p, hsa-miR-6746-5p, hsa-miR-6764-5p, hsa-miR-6767-3p, hsa-miR-6771-5p, hsa-miR-6808-5p, hsa-miR-6813-5p, hsa-miR-6825-5p, hsa-miR-6837-5p, hsa-miR-6840-3p, hsa-miR-6851-5p, hsa-miR-6858-5p, hsa-miR-6872-3p, hsa-miR-6879-5p,
hsa-miR-6880-5p, hsa-miR-6884-5p, hsa-miR-6893-5p, hsa-miR-7160-5p, hsa-miR-767-5p, hsa-miR-7843-5p, hsa-miR-7847-3p, hsa-miR-8485, hsa-miR-922, hsa-miR-940

microRNA set: amino acid:proton symporter activity (GO:0005280)
